# intestinal perforation

Organism: Rattus norvegicus
Source: Rat Genome Database disease ontology annotations
Evidence codes: ISO sequence orthology

Opening or penetration through the wall of the INTESTINES.

Genes annotated directly (5):
- Nf1 (neurofibromin 1): ISO from ClinVar PMID:11292340
- Nos1 (nitric oxide synthase 1): ISO from CTD PMID:18030227
- Nos3 (nitric oxide synthase 3): ISO from CTD PMID:18030227
- Tnxb (tenascin XB): ISO from ClinVar PMID:25741868
- Zc4h2 (zinc finger C4H2-type containing): ISO from ClinVar PMID:25741868

Identifier: DOID:2074
Synonyms: intestinal perforations; perforation of intestine
Parent terms: is a intestinal disease
